MTFR1 (Homo sapiens): relations recorded in MSigDB transcription factor motif sets

MTFR1 has its expression controlled by LEF1; MYB; NRF1; SP1.